# Tumor cells, NA

Organism: Mus musculus
Source: singleCellBase
Tissue: NA

Markers, PMID 31251913 (8):
Tm4sf1, Mfge8, Sox9, Lcn2, Fxyd3, Csn3, Wfdc18, Phlda1

Subtypes: Tumor Epithelial cells
Papers: Inadequate DNA Damage Repair Promotes Mammary Transdifferentiation, Leading to BRCA1 Breast Cancer
